# Purine Nucleoside Phosphorylase Deficiency

Organism: Mus musculus
Source: SMPDB, Enrichment Map gene sets
Note: members projected from human orthologs

Genes (37):
Ada, Adcy2, Adsl, Adss2, Ak1, Ampd1, Aprt, Atad1, Atic, Dguok, Entpd5, Entpd8, Gart, Gda, Gmpr, Gmps, Gucy1a2, Gucy1b1, Guk1, Hprt1, Impdh1, Itpa, Nme6, Nt5c2, Nudt2,
Nudt5, Paics, Pde10a, Pde4d, Pfas, Pnp, Ppat, Prps1l1, Rrm1, Rrm2, Txn1, Xdh

Identifier: SMP0000210
